nutrient uptake: increased (calcium dichloride)
Saccharomyces cerevisiae S288C, Saccharomyces Genome Database phenotype annotations

Parent terms: is a nutrient uptake: increased

Genes whose perturbation gives this phenotype (1):
- YPT1 (Rab family GTPase YPT1): conditional, classical genetics, elevated temperature (37°C) PMID:3286011
